Phenotype: Sleep terror
Species: Homo sapiens
Database: Human Phenotype Ontology gene annotations
Description: Autonomic arousal, screaming, sweating, crying, outbursts during sleep, usually no recollection at the individual level; typically observed by others.
Identifier: HP:0030765
Synonyms: Night terror; Pavor nocturnus; Sleep terrors; Waking up screaming
Parent terms: is a Arousal parasomnia; is a NREM parasomnia

Genes with this phenotype in their diseases (4):
- SLC25A13 (solute carrier family 25 member 13): Citrullinemia type II (ORPHA:247585, frequent)
- SMO (smoothened, frizzled class receptor): congenital hypothalamic hamartoma syndrome (OMIM:241800, 1/2)
- MTFMT (mitochondrial methionyl-tRNA formyltransferase): combined oxidative phosphorylation defect type 15 (OMIM:614947, 1/3)
- MSL2 (MSL complex subunit 2): Karayol-Borroto-Haghshenas neurodevelopmental syndrome (OMIM:620985, 1/1)
